Organism: Homo sapiens
Source: miEAA, miRPathDB Reactome mature

microRNAs (5):
- hsa-miR-200c-5p
- hsa-miR-16-5p
- hsa-miR-484
- hsa-let-7b-5p
- hsa-miR-550a-3p

microRNA set: RNA Polymerase II Pre-transcription Events
